GO term: IgA binding
Species: Mus musculus
Database: Gene Ontology annotations
Description: Binding to an immunoglobulin of an IgA isotype.
Identifier: GO:0019862
Parent terms: is a immunoglobulin binding
Aspect: molecular function
Evidence codes: IDA direct assay; IEA electronic annotation; ISO sequence orthology; ISS sequence or structural similarity

Genes annotated directly (3):
- Jchain (immunoglobulin joining chain): enables, IDA PMID:17237408; IEA; ISO
- Fcamr (Fc receptor, IgA, IgM, high affinity): enables, IDA PMID:11062505
- Ambp (alpha 1 microglobulin/bikunin precursor): enables, ISS; IEA; ISO
